Organism: Aspergillus nidulans FGSC A4
Source: Gene Ontology annotations
Aspect: biological process
Evidence codes: IBA biological aspect of ancestor; IEA electronic annotation

Genes annotated directly (5):
- ANIA_06890 (putative UV radiation resistance protein (UVRAG)): involved in, IBA
- ANIA_10190 (Atg14 domain-containing protein): involved in, IBA
- ANIA_04709 (phosphatidylinositol 3-kinase VPS34): involved in, IBA
- ANIA_07314 (phosphatidylinositol-3,5-bisphosphate 5-phosphatase): involved in, IEA
- ANIA_08288 (SacI domain and endonuclease/exonuclease/phosphatase family protein): involved in, IEA

GO term: phosphatidylinositol-3-phosphate biosynthetic process
The chemical reactions and pathways resulting in the formation of phosphatidylinositol-3-phosphate, a phosphatidylinositol monophosphate carrying the phosphate group at the 3-position.
Identifier: GO:0036092
Synonyms: phosphatidylinositol-3-phosphate anabolism; phosphatidylinositol-3-phosphate biosynthesis; phosphatidylinositol-3-phosphate formation; phosphatidylinositol-3-phosphate synthesis; PI(3)P biosynthesis; PtdIns3P biosynthesis
Parent terms: is a phosphatidylinositol phosphate biosynthetic process
